# ELK1 human tf ARCHS4 coexpression

Organism: Homo sapiens
Source: Enrichr library ARCHS4 TFs Coexp
Set type: genes whose expression correlates most with the named gene across public RNA-seq samples
Resource: http://amp.pharm.mssm.edu/archs4

Genes (299):
MAP7D1, LONP1, PIK3R2, CTDNEP1, GNB2, ZNF865, INF2, TOMM40, EIF4H, RAB1B, HCN2, EEF2, PIEZO1, POLG, RPS2P5, HNRNPUL2, SCYL1, NOC2L, SF3A1, RNF187, THOP1, MGAT4B, EIF3B, DVL1, YBX1,
CIZ1, PPP1R14B, EPOP, AP1S1, SKI, ATXN2L, MAZ, DDX54, TELO2, LMNB2, EHD1, GALNT2, CALR, PKN1, RUSF1, BLTP2, MED15, MFN2, SUPT6H, IPO4, RPS6KA4, ATP1A1, CARM1, GLYR1, GBF1,
MRPL12, HNRNPAB, ZNF598, HCFC1, SLC39A7, NOMO1, NCOR2, PRPF8, USP19, GCN1, KDM5C, AKT1, SMG5, SNRNP70, CIC, HDGF, IRF2BP1, GATAD2A, MAPKAPK2, ESYT1, PKM, FASTK, UBE2Z, SF3B4, CLPTM1,
GNB1, EIF4G1, P4HB, ZNF787, TRIM28, MYBBP1A, PPP1R9B, HNRNPL, UBE2S, TBC1D9B, DLST, APH1A, GRINA, TFDP1, SENP3, SRRT, NCLN, UBTF, ADRM1, POLD1, SDF4, DAPK3, REPIN1, BTBD2, IRAK1,
LRFN4, HNRNPUL2-BSCL2, ATXN7L3, VAC14, TSPAN17, RALY, PDAP1, FZR1, OGFR, NEURL4, RIC8A, NUCB1, ZDHHC5, SF3B2, SND1, CDC37, ZNF282, ZC3H7B, BSG, CLUH, PPP6R1, CALM3, SNX8, ARHGDIA, STUB1,
ANKRD52, CNOT3, TFE3, ARF3, FBXL19, TRMT61A, CDK16, GANAB, USF2, PTBP1, PTGES2, GSK3A, RAD23B, BAG6, CLCN7, DHX37, PRPF19, MAP2K1, MINK1, SRM, REXO1, TAOK2, PFKP, DAZAP1, NELFB,
GIT1, AP1B1, DNAJC5, XAB2, SETD1A, PIM3, PRMT1, MOGS, TMEM214, H2AX, PIP5K1C, UBE2M, PLEKHM2, SGTA, ETF1, ATAD3A, NMT1, SEC16A, ARHGEF2, AARS1, PTPA, TNIP1, PNPLA6, SNRPA, VARS1,
POM121C, RANGAP1, EMD, CRTAP, SRF, ZNF768, FGFRL1, SLC1A5, SLC4A2, KIFC1, ISY1-RAB43, SBF1, MTCH1, EIF3G, ANAPC2, MBD3, CHMP4B, TMEM259, PTPN1, TRAF7, DCAF15, DNM2, ATN1, CHTF8, PRKACA,
CENPB, PHF19, TEX261, DPP7, USP5, ZNF777, TICAM1, SPINDOC, SZRD1, TMEM250, PRRC2A, UBA1, ABL1, SMARCD2, FBRS, WDR5, TNPO2, PCNX3, FAM168B, ERF, NOP14, FLII, TPD52L2, SURF4, ARFGAP1,
TTLL12, RABL6, HIRA, MAF1, NDOR1, SYMPK, LASP1, SEPTIN9, CAPNS1, RPTOR, SCAF1, NACC1, DHX38, POM121, INCENP, MTA2, NFE2L1, KHSRP, SEC61A1, NUP188, KLF16, BAX, RBM42, SMPD4, SART1,
PRKCSH, KLC2, ILRUN, BOP1, CHERP, WDR1, HSF1, EIF5A, EDC4, ADCY3, MEN1, INTS1, AKT1S1, VCP, RAB5C, SREBF2, NFKB2, SCRIB, POLRMT, PSMD3, TMEM184B, CCAR2, AP2M1, NOP9, INPPL1,
STRN4, UPF1, RAB35, HK1, YKT6, HNRNPUL1, PES1, RP11-343C2.11, CPSF7, RNF40, PTPN23, SSRP1, GTF3C1, HMGXB3, CMTR1, LEMD2, CERS2, SUPT5H, SH3BP5L, RAVER1, SF1, RELA, HMGA1, ATP13A1
